GO term: DNA strand elongation
Species: Schizosaccharomyces pombe
Database: Gene Ontology annotations
Description: The DNA metabolic process in which an existing DNA strand is extended by activities including the addition of nucleotides to the 3' end of the strand.
Identifier: GO:0022616
Parent terms: is a DNA metabolic process
Child terms with annotated genes: DNA strand elongation involved in DNA replication (29)
Aspect: biological process
Evidence codes: IDA direct assay

Genes annotated directly (1):
- trt1 (telomerase reverse transcriptase Trt1): involved in, IDA PMID:24793650

Further genes annotated to more specific terms (29):
adl1 cdc1 cdc17 cdc20 cdc24 cdc27 cdc6 cdm1 dna2 dpb2 dpb3 dpb4 fml1 fml2 mcl1 mcm3 mcm4 mcm7 mgs1 pcn1 pfh1 pol1 psf1 rfc1 rfc2
rfc3 rfc4 rfc5 SPOM_SPCC737.07C
